T-helper 17 cell differentiation
Xenopus laevis, Gene Ontology annotations

The process in which a relatively unspecialized T cell acquires the specialized features of a T-helper 17 (Th17) cell. A Th17 cell is a CD4-positive, alpha-beta T cell with the phenotype RORgamma-t-positive that produces IL-17.

Identifier: GO:0072539
Parent terms: is a alpha-beta T cell activation involved in immune response; is a T cell differentiation involved in immune response; is a T-helper cell differentiation; part of T-helper 17 type immune response
Child terms with annotated genes: T-helper 17 cell lineage commitment (1)
Aspect: biological process
Evidence codes: ISS sequence or structural similarity

Genes annotated directly (1):
- batf.L (basic leucine zipper transcription factor, ATF-like L homeolog): acts upstream of or within, ISS
